Organism: Homo sapiens
Source: RegNetwork

Targets (14):
- APOA1 (apolipoprotein A1)
- CAV1 (caveolin 1)
- CRIP2 (cysteine rich protein 2)
- CYP11A1 (cytochrome P450 family 11 subfamily A member 1)
- CYP17A1 (cytochrome P450 family 17 subfamily A member 1)
- DAB2 (DAB adaptor protein 2)
- DKK1 (dickkopf Wnt signaling pathway inhibitor 1)
- EP300 (EP300 lysine acetyltransferase)
- HHEX (hematopoietically expressed homeobox)
- MED1 (mediator complex subunit 1)
- NKX2-1 (NK2 homeobox 1)
- PLAU (plasminogen activator, urokinase)
- SULT2A1 (sulfotransferase family 2A member 1)
- VWF (von Willebrand factor)

Regulator: GATA6 (GATA binding protein 6)
